# adult fruitless vPR6 (male) neuron

Organism: Drosophila melanogaster
Source: FlyBase phenotype annotations (phenotypic class, or the anatomical structure affected)

Adult male fruitless neuron that is derived from hemilineage 12A and has a ventrolateral cell body, between the first and second thoracic neuromeres (Yu et al., 2010; Shirangi et al., 2016). It has bilateral arborization in the dorsal mesothoracic neuromere (Yu et al., 2010; Shirangi et al., 2016). It plays a role in male courtship song (Shirangi et al., 2016).

Genes whose perturbation gives this phenotype (1):
- fru (fruitless): fru<M> (ectopic, female) PMID:24440391; fru<F> PMID:24440391

Identifier: FBbt:00110860
Synonyms: male vPR6 neuron
Parent terms: is a NB6-1 lineage neuron; is a Notch ON hemilineage neuron; is a adult fruitless vPR6 neuron; part of male organism
